response to folic acid
Dictyostelium discoideum, Gene Ontology annotations

Any process that results in a change in state or activity of a cell or an organism (in terms of movement, secretion, enzyme production, gene expression, etc.) as a result of a folic acid stimulus.

Identifier: GO:0051593
Synonyms: cellular response to folate; cellular response to vitamin B9
Parent terms: is a response to vitamin; is a response to nitrogen compound; is a response to oxygen-containing compound
Child terms with annotated genes: detection of folic acid (1); chemotaxis to folate (26)
Aspect: biological process
Evidence codes: IDA direct assay; IGI genetic interaction; IMP mutant phenotype

Genes annotated directly (8):
- dscC-2 (discoidin I, C chain and B chain): acts upstream of or within, IDA PMID:1475184
- grlC (G-protein-coupled receptor family 3 protein 3): acts upstream of or within, IDA PMID:24128258
- vps13F (vacuolar protein sorting-associated protein 13 family protein): acts upstream of or within, IMP PMID:28076662
- dscC-1 (discoidin I, C chain and B chain): acts upstream of or within, IDA PMID:1475184
- rasC (Ras GTPase): involved in, IGI with rasG PMID:23132928
- grlM (G-protein-coupled receptor family 3 protein 12): acts upstream of or within, IDA PMID:24128258
- rasG (Ras GTPase): involved in, IGI with rasC PMID:23132928
- drkD (DRK subfamily protein kinase): acts upstream of or within, IMP PMID:33763419

Further genes annotated to more specific terms (25):
abiA, ampA, DDB_G0272038, DDB_G0277237, DDB_G0281639, DDB_G0281803, DDB_G0282055, DDB_G0292036, eppA, erkB, gacG, gpaD, gpaE, gpbA, grlL, gskA, gtaC, lrrA, nae1, nhe1, paxB, phlp1, psrA, rac1B, tsuA
